GO term: positive regulation of keratinocyte proliferation
Species: Bos taurus
Database: Gene Ontology annotations
Description: Any process that increases the rate, frequency or extent of keratinocyte proliferation. Keratinocyte proliferation is the multiplication or reproduction of keratinocytes, resulting in the expansion of a cell population.
Identifier: GO:0010838
Parent terms: is a regulation of keratinocyte proliferation; is a positive regulation of epithelial cell proliferation
Regulates: positively regulates keratinocyte proliferation
Aspect: biological process
Evidence codes: IEA electronic annotation

Genes annotated directly: involved in, IEA (6):
- EXTL3 (exostosin like glycosyltransferase 3)
- FGF10 (fibroblast growth factor 10)
- FGF7 (fibroblast growth factor 7)
- NOTCH2 (notch receptor 2)
- TGM1 (transglutaminase 1)
- YAP1 (Yes1 associated transcriptional regulator)
